microRNA set: hsa00565 Ether lipid metabolism
Species: Homo sapiens
Database: miEAA, miRWalk Pathways mature

microRNAs (38):
- hsa-let-7b-5p
- hsa-miR-1-3p
- hsa-miR-100-5p
- hsa-miR-101-3p
- hsa-miR-10a-5p
- hsa-miR-1226-3p
- hsa-miR-124-3p
- hsa-miR-1260b
- hsa-miR-128-3p
- hsa-miR-146b-5p
- hsa-miR-148b-3p
- hsa-miR-149-5p
- hsa-miR-155-5p
- hsa-miR-15a-5p
- hsa-miR-16-5p
- hsa-miR-181a-5p
- hsa-miR-18a-3p
- hsa-miR-18a-5p
- hsa-miR-192-5p
- hsa-miR-193b-3p
- hsa-miR-21-5p
- hsa-miR-215-5p
- hsa-miR-23a-3p
- hsa-miR-24-3p
- hsa-miR-26b-5p
- hsa-miR-30a-5p
- hsa-miR-335-5p
- hsa-miR-338-3p
- hsa-miR-375-3p
- hsa-miR-423-5p
- hsa-miR-449c-5p
- hsa-miR-615-3p
- hsa-miR-7-5p
- hsa-miR-744-5p
- hsa-miR-877-3p
- hsa-miR-9-5p
- hsa-miR-92b-3p
- hsa-miR-98-5p
